Gene set: MP_ABNORMAL_DRINKING_BEHAVIOR
Species: Mus musculus
Database: MSigDB 2026.2.Mm, Mammalian Phenotype Ontology
Description: an altered pattern of fluid consumption or altered preference for particular fluids
Exact source: MP:0001422

Members (159):
Stub1, Crhr1, Aldh2, Ctsa, Prokr1, Fmr1, Grin1, Drd3, Slc14a2, Hs3st3a1, Vamp8, Slc18a2, Opn3, Scd1, Atp6v0a4, Gm41261, Disc1, Lepr, Afmid, Hnf4g, Mtss1, Ube2j1, Adm, Cisd2, Dnajc30,
Cckbr, Hif1an, Gfra2, Adora2a, Agpat2, Grm5, Mchr1, Dbnl, Cdk4, Fgf10, Adcy6, Eps8, Ins2, Unc5c, Agrp, Trpv4, Mpdz, Hprt1, Slc14a1, Setd1a, Ptgs2, Npy2r, Sctr, Fxyd4, Unc79,
Pparg, Mmp17, Kcnj1, Frrs1, Manf, Nr1h4, Htr1b, Col4a4, Calhm2, Aplnr, Slitrk2, Sct, Npy4r, Pomc, Brs3, Scube3, Synm, Bscl2, Hax1, Phospho1, Cldn17, Myo7a, Cacna1c, Tgfb1, Apoe,
Npr3, Ptgs1, Aprt, Akr1b1, Cln3, Itpr3, Pou2f3, Trim37, Gdf15, Cyp11b2, Myc, Psap, Vdr, Myh1, Agtr2, Mark4, Faah, Slc6a1, Scarb2, Glis2, Ccl2, Nedd4l, Gnas, Acads, Oxt,
Ccr5, Slc16a10, Irs2, Cep290, Slc12a1, Ucn2, Pdss2, Men1, Avpr2, Agt, Gabra5, Hs3st3b1, Trpv1, Arhgap17, Elapor1, Umod, Trpv5, Wnt10a, Ccl3, Gpr26, Taok2, Cd63, Alkal2, Trib2, Slc5a2,
Gabrb1, Aqp2, Avp, Ccr2, Nos1, Ren1, Ptger1, Gria3, Npy1r, Cacna1b, Lclat1, Chrm5, Slc2a9, Gm26330, Chrm3, Fundc1, Epm2a, Alk, Prkaa2, Ace, Grn, Mapt, Iglon5, Cpe, Slc29a1,
Khk, Neurod4, Drd2, Prkcg, Ppp1r1b, Uox, Agtr1a, Aqp3, Sirt1
